nemaline myopathy 3
Rattus norvegicus, Alliance of Genome Resources disease annotations

A nemaline myopathy that has material basis in homozygous, compound heterozygous, or heterozygous mutation in the ACTA1 gene on chromosome 1q42.

Identifier: DOID:0110927
Synonyms: autosomal dominant typical congenital myopathy 2A; congenital myopathy 2A; NEM3; NEM3 MYOPATHY, ACTIN, CONGENITAL, WITH EXCESS OF THIN MYOFILAMENTS,; nemaline myopathy 3, autosomal dominant or recessive; nemaline myopathy caused by mutation in the alpha-actin gene
Parent terms: is a autosomal recessive disease; is a nemaline myopathy
Evidence codes: IEA electronic annotation

Associated genes (1):
- Acta1 (actin, alpha 1, skeletal muscle): implicated via orthology, IEA based on ACTA1 (Hsa), Acta1 (Mmu)
